Gene set: preauricular pit
Species: Homo sapiens
Database: Harmonizome dataset HPO Gene-Disease Associations
Description: Small indentation anterior to the insertion of the ear. (Human Phenotype Ontology, HP_0004467)
Link: http://compbio.charite.de/hpoweb/showterm?id=HP:0004467
Set type: phenotype
Association: gene-phenotype associations by mapping disease genes to disease phenotypes
Measurement: association by data aggregation

Genes (19):
TBX1, SIX1, NKX2-5, GSC, GATA4, GATA6, KMT2D, EYA1, GPC3, GDF1, B3GLCT, PAX1, RAB23, TFAP2A, ZFPM2, EIF2AK3, KCNJ2, SALL1, JAG1
